TRIM66 (Homo sapiens): relations recorded in curated interaction databases

TRIM66 interacts with ACOT8 (BioGRID) [PMID 31753913]; ADCY6 (BioGRID) [PMID 31753913]; ADGRL2 (BioGRID) [PMID 31753913]; AFG2A (BioGRID) [PMID 31753913]; AFG2B (BioGRID) [PMID 31753913]; AGO2 (BioGRID) [PMID 31753913]; AHCTF1 (BioGRID) [PMID 31753913]; AHR (BioGRID) [PMID 31753913]; AKAP8 (BioGRID) [PMID 31753913]; AKAP8L (BioGRID) [PMID 31753913]; ALG13 (BioGRID) [PMID 31753913]; ALMS1 (BioGRID) [PMID 31753913]; AMBRA1 (BioGRID) [PMID 31753913]; ANKRD28 (BioGRID) [PMID 31753913]; ARAF (BioGRID) [PMID 31753913]; ARRDC4 (BioGRID) [PMID 31753913]; ASB11 (BioGRID) [PMID 31753913]; ASPM (BioGRID) [PMID 31753913]; ATAD3B (BioGRID) [PMID 31753913]; ATP2C1 (BioGRID) [PMID 31753913]; ATP7B (BioGRID) [PMID 31753913]; BAG2 (BioGRID) [PMID 31753913]; BAZ1B (BioGRID) [PMID 31753913]; BCOR (BioGRID) [PMID 31753913]; BCR (BioGRID) [PMID 31753913].
TRIM66 interacts with BICRA (BioGRID) [PMID 31753913]; BMPR1A (BioGRID) [PMID 31753913]; C16orf96 (BioGRID) [PMID 31753913]; CDKAL1 (BioGRID) [PMID 31753913]; CEP170 (BioGRID) [PMID 31753913]; CEP295 (BioGRID) [PMID 31753913]; CERK (BioGRID) [PMID 31753913]; CIAO1 (BioGRID) [PMID 31753913]; CIAO2B (BioGRID) [PMID 31753913]; COQ8A (BioGRID) [PMID 31753913]; CPEB4 (BioGRID) [PMID 31753913]; CRNN (BioGRID) [PMID 31753913]; CRYBG3 (BioGRID) [PMID 31753913]; CSMD1 (BioGRID) [PMID 31753913]; CUL7 (BioGRID) [PMID 31753913]; CUL9 (BioGRID) [PMID 31753913]; CYLD (BioGRID) [PMID 31753913]; DCAF7 (BioGRID) [PMID 31753913]; DIMT1 (BioGRID) [PMID 31753913]; DNA2 (BioGRID) [PMID 31753913]; DNAJA3 (BioGRID) [PMID 31753913]; DNAJC10 (BioGRID) [PMID 31753913]; DNASE2B (BioGRID) [PMID 31753913]; DROSHA (BioGRID) [PMID 31753913]; DSG2 (BioGRID) [PMID 31753913].
TRIM66 interacts with DYRK1A (IntAct) [PMID 35914814]; EDEM3 (BioGRID) [PMID 31753913]; ERBB2 (BioGRID) [PMID 31753913]; ERBB4 (BioGRID) [PMID 31753913]; ERCC2 (BioGRID) [PMID 31753913]; FAM120A (BioGRID) [PMID 31753913]; FAM120C (BioGRID) [PMID 31753913]; FAM83H (BioGRID) [PMID 31753913]; FANCD2 (BioGRID) [PMID 31753913]; FAR1 (BioGRID) [PMID 31753913]; FASTKD5 (BioGRID) [PMID 31753913]; FAT1 (BioGRID) [PMID 31753913]; FAT3 (BioGRID) [PMID 31753913]; FBL (BioGRID) [PMID 31753913]; FBLL1 (BioGRID) [PMID 31753913]; FBN2 (BioGRID) [PMID 31753913]; FBXO5 (BioGRID) [PMID 31753913]; FCSK (BioGRID) [PMID 31753913]; FLOT2 (BioGRID) [PMID 31753913]; GARRE1 (BioGRID) [PMID 31753913]; GAS6 (BioGRID) [PMID 31753913]; GCDH (BioGRID) [PMID 31753913]; GIGYF1 (BioGRID) [PMID 31753913]; GNL3 (BioGRID) [PMID 31753913]; GNL3L (BioGRID) [PMID 31753913].
TRIM66 interacts with GSE1 (BioGRID) [PMID 31753913]; GTPBP2 (BioGRID) [PMID 31753913]; HAUS5 (BioGRID) [PMID 31753913]; IFT140 (BioGRID) [PMID 31753913]; ILVBL (BioGRID) [PMID 31753913]; IQSEC1 (BioGRID) [PMID 31753913]; IRAK1 (BioGRID) [PMID 31753913]; IRS2 (BioGRID) [PMID 31753913]; ITCH (BioGRID) [PMID 31753913]; JAK1 (BioGRID) [PMID 31753913]; KIAA1671 (BioGRID) [PMID 31753913]; KIF7 (BioGRID) [PMID 31753913]; LGALS3BP (BioGRID) [PMID 31753913]; LGR4 (BioGRID) [PMID 31753913]; LRIG3 (BioGRID) [PMID 31753913]; LTBP4 (BioGRID) [PMID 31753913]; LTN1 (BioGRID) [PMID 31753913]; LZTS2 (BioGRID) [PMID 31753913]; MAP7 (BioGRID) [PMID 31753913]; MAP7D1 (BioGRID) [PMID 31753913]; MARK4 (BioGRID) [PMID 31753913]; MCM3AP (BioGRID) [PMID 31753913]; METTL13 (BioGRID) [PMID 31753913]; MLH1 (BioGRID) [PMID 31753913]; MLH3 (BioGRID) [PMID 31753913].
TRIM66 interacts with MLKL (BioGRID) [PMID 31753913]; MMS19 (BioGRID) [PMID 31753913]; MON2 (BioGRID) [PMID 31753913]; MRE11 (BioGRID) [PMID 31753913]; MTCL2 (BioGRID) [PMID 31753913]; MTPAP (BioGRID) [PMID 31753913]; MTR (BioGRID) [PMID 31753913]; MTUS1 (BioGRID) [PMID 31753913]; NOTCH2 (BioGRID) [PMID 31753913]; NT5DC2 (BioGRID) [PMID 31753913]; NUP107 (BioGRID) [PMID 31753913]; NUP188 (BioGRID) [PMID 31753913]; OGT (BioGRID) [PMID 31753913]; P4HA1 (BioGRID) [PMID 31753913]; PANK4 (BioGRID) [PMID 31753913]; PASK (BioGRID) [PMID 31753913]; PCDH19 (BioGRID) [PMID 31753913]; PCID2 (BioGRID) [PMID 31753913]; PCSK6 (BioGRID) [PMID 31753913]; PDLIM2 (BioGRID) [PMID 31753913]; PELO (BioGRID) [PMID 31753913]; PEX1 (BioGRID) [PMID 31753913]; PHF8 (BioGRID) [PMID 31753913]; PHIP (BioGRID) [PMID 31753913]; PHLDA1 (BioGRID) [PMID 31753913].
TRIM66 interacts with PIK3R1 (BioGRID) [PMID 31753913]; PIK3R2 (BioGRID) [PMID 31753913]; PIK3R3 (BioGRID) [PMID 31753913]; PKP2 (BioGRID) [PMID 31753913]; PKP4 (BioGRID) [PMID 31753913]; PML (BioGRID) [PMID 31753913]; POLDIP2 (BioGRID) [PMID 31753913]; POM121C (BioGRID) [PMID 31753913]; PPP6R1 (BioGRID) [PMID 31753913]; PROX1 (BioGRID) [PMID 31753913]; PRRC2B (BioGRID) [PMID 31753913]; PTPN14 (BioGRID) [PMID 31753913]; RAF1 (BioGRID) [PMID 31753913]; RCN2 (BioGRID) [PMID 31753913]; RCOR1 (BioGRID) [PMID 31753913]; RHOBTB3 (BioGRID) [PMID 31753913]; RHOT1 (BioGRID) [PMID 31753913]; RICTOR (BioGRID) [PMID 31753913]; RNF213 (BioGRID) [PMID 31753913]; RPTOR (BioGRID) [PMID 31753913]; SAMD1 (BioGRID) [PMID 31753913]; SCAPER (BioGRID) [PMID 31753913]; SEC16A (BioGRID) [PMID 31753913]; SENP1 (BioGRID) [PMID 31753913]; SETD2 (BioGRID) [PMID 31753913].
TRIM66 interacts with SFXN2 (BioGRID) [PMID 31753913]; SIK3 (BioGRID) [PMID 31753913]; SIPA1L1 (BioGRID) [PMID 31753913]; SIPA1L2 (BioGRID) [PMID 31753913]; SKIC2 (BioGRID) [PMID 31753913]; SKIC3 (BioGRID) [PMID 31753913]; SLFN11 (BioGRID) [PMID 31753913]; SMG7 (BioGRID) [PMID 31753913]; SV2A (BioGRID) [PMID 31753913]; TELO2 (BioGRID) [PMID 31753913]; THADA (BioGRID) [PMID 31753913]; TIMM50 (BioGRID) [PMID 31753913]; TLCD3A (BioGRID) [PMID 31753913]; TMEM165 (BioGRID) [PMID 31753913]; TMX3 (BioGRID) [PMID 31753913]; TNFRSF10B (BioGRID) [PMID 31753913]; TNRC6A (BioGRID) [PMID 31753913]; TP53 (BioGRID) [PMID 31753913]; TP73 (BioGRID) [PMID 31753913]; TRAF7 (BioGRID) [PMID 31753913]; TRIML1 (BioGRID) [PMID 31753913]; TRMT2A (BioGRID) [PMID 31753913]; TTC27 (BioGRID) [PMID 31753913]; TUBGCP2 (BioGRID) [PMID 31753913]; TUBGCP3 (BioGRID) [PMID 31753913].
TRIM66 interacts with TUBGCP5 (BioGRID) [PMID 31753913]; TUBGCP6 (BioGRID) [PMID 31753913]; TYK2 (BioGRID) [PMID 31753913]; USP11 (BioGRID) [PMID 31753913]; USP54 (BioGRID) [PMID 31753913]; VEZT (BioGRID) [PMID 31753913]; VLDLR (BioGRID) [PMID 31753913]; VPS50 (BioGRID) [PMID 31753913]; VPS51 (BioGRID) [PMID 31753913]; VPS52 (BioGRID) [PMID 31753913]; VPS53 (BioGRID) [PMID 31753913]; WAPL (BioGRID) [PMID 31753913]; WDFY3 (BioGRID) [PMID 31753913]; WDR6 (BioGRID) [PMID 31753913]; WDR62 (BioGRID) [PMID 31753913]; WEE1 (BioGRID) [PMID 31753913]; WWP1 (BioGRID) [PMID 31753913]; YTHDC2 (BioGRID) [PMID 31753913]; ZDHHC13 (BioGRID) [PMID 31753913]; ZIC2 (BioGRID) [PMID 31753913]; ZNF281 (BioGRID) [PMID 31753913]; ZNF318 (BioGRID) [PMID 31753913]; ZNF608 (BioGRID) [PMID 31753913]; ZNF609 (BioGRID) [PMID 31753913]; ZNF629 (BioGRID) [PMID 31753913].
TRIM66 interacts with ZNF768 (BioGRID) [PMID 31753913].